# lysophosphatidylcholine flippase activity

Organism: Homo sapiens
Source: Gene Ontology annotations
Aspect: molecular function
Evidence codes: IEA electronic annotation

Catalysis of the movement of lysophosphatidylcholine from the exoplasmic to the cytosolic leaflet of a membrane, using energy from the hydrolysis of ATP.

Genes annotated directly (1):
- MFSD2A (MFSD2 lysolipid transporter A, lysophospholipid): enables, IEA

Identifier: GO:0140348
Synonyms: lysophosphatidylcholine flippase activity (exoplasmic to cytosolic leaflet)
Parent terms: is a glycerophospholipid flippase activity
